# molecular function inhibitor activity

Organism: Sus scrofa
Source: Gene Ontology annotations
Aspect: molecular function
Further genes annotated only to more specific terms: 456
Evidence codes: IBA biological aspect of ancestor; IEA electronic annotation

A molecular function regulator that inhibits or decreases the activity of its target via non-covalent binding that does not result in covalent modification to the target.

Genes annotated directly (5):
- THRSP (thyroid hormone responsive): enables, IBA; IEA
- NLRC5 (NLR family CARD domain containing 5): enables, IBA
- NLRC3 (NLR family CARD domain containing 3): enables, IBA
- C1QTNF1 (C1q and TNF related 1): enables, IBA; IEA
- SLC4A1AP (solute carrier family 4 member 1 adaptor protein): enables, IBA

Genes annotated directly: enables, IEA (14):
- BEX3 (brain expressed X-linked 3)
- BRCA2 (BRCA2 DNA repair associated)
- CDKN1A (cyclin dependent kinase inhibitor 1A)
- CDKN1C (cyclin dependent kinase inhibitor 1C)
- FBXO5 (F-box protein 5)
- FRAT1 (FRAT regulator of WNT signaling pathway 1)
- GBP5 (guanylate binding protein 5)
- KCNAB1 (potassium voltage-gated channel subfamily A regulatory beta subunit 1)
- LOC106504546 (serpin A12)
- PSENEN (presenilin enhancer, gamma-secretase subunit)
- SOST (sclerostin)
- SPRY2 (sprouty RTK signaling antagonist 2)
- USP10 (ubiquitin specific peptidase 10)
- WWP2 (WW domain containing E3 ubiquitin protein ligase 2)

Identifier: GO:0140678
Parent terms: is a molecular function regulator activity
Child terms with annotated genes: enzyme inhibitor activity (373); signaling receptor inhibitor activity (22); ATPase inhibitor activity (6); transcription regulator inhibitor activity (36); receptor ligand inhibitor activity (9); transporter inhibitor activity (26)
